Organism: Homo sapiens
Source: Enrichr library Rare Diseases AutoRIF ARCHS4 Predictions
Set type: genes associated with a disease
Resource: https://amp.pharm.mssm.edu/geneshot/

Genes (200):
STXBP2, PIK3R5, CD48, NCF2, LILRB4, LSP1, IRF5, LILRB1, ARHGEF2, PPP6R1, PLAUR, NFKB2, MOB3C, MGAT1, CORO1A, CTSS, IL4R, RELT, SUN2, CD40, PRKCD, TGFB1, HCK, STAT5A, TMC6,
FGR, CD274, SIPA1, STX11, GMIP, ADGRE5, CYTH1, EMILIN2, TNFRSF14, ARAP1, HLA-E, EHBP1L1, NCF1, LILRB2, NINJ1, RAPGEF1, HLA-B, IL1RN, CD53, TAP1, CYTH4, PIM3, OGFR, DOCK2, NCF1B,
SIGLEC9, SIGLEC1, ANXA11, SOCS1, GPSM3, RUNX3, IL10RA, RAB35, RPS6KA1, ISY1-RAB43, VASP, SLAMF7, SH3BP1, UNC93B1, MAPKAPK2, FMNL1, CH507-9B2.1, APOBR, TOM1, RASSF5, MAN2B1, ARID5A, ARRB2, ADPRH, SBNO2,
CSK, RELB, STK40, ADORA2A, IRF1, MSC, CCR1, NCF1C, CEBPB, LYN, GNAI2, SMAP2, SASH3, PLEKHO2, AP5B1, APBB1IP, IFNGR2, LITAF, PTPN1, HCLS1, THEMIS2, GRK2, CTSZ, ADGRE2, ITGAX,
ISG20, ACSL1, PTK2B, OAS2, PILRA, FCGRT, TICAM1, EFHD2, GPR84, ARHGAP27, LCP1, TNFAIP2, LAPTM5, RIN3, ELF4, TYK2, N4BP1, ADAM8, ELL, CRTC2, TNFRSF1B, CYBA, CD4, EHD1, PIK3AP1,
MX2, GRAMD1A, DOK3, PPP1R18, RNF19B, FBRS, NLRC5, NCKAP1L, WIPF1, PFKFB3, PLEKHO1, TCIRG1, PPM1M, TYMP, SOCS3, GAK, NADK, GBP2, AKNA, CD68, SEPTIN9, TEP1, DHX58, NFKB1, ARHGAP30,
IRF7, ADCY7, PIK3CD, ZC3H12A, NBEAL2, KLF13, FERMT3, VAV1, ARHGEF1, TLR8, IFI30, TRIM25, TNIP1, SPI1, SLC15A3, TNFAIP8, HLA-A, AMPD3, OSCAR, GPR132, ARHGAP45, WAS, AOAH, PARP10, LGALS9,
PARP12, TLR2, HELZ2, LCP2, STAT6, SQOR, CCR5, TMEM127, PTPN6, ARHGAP4, BCL3, GRN, TRAF1, HLA-DRB1, LILRB3, SLC43A2, NFKBIE, MYO1G, TFEB, ICAM1, PLCB2, NOD2, RHOG, MYO9B, CHST11

Gene set: Spleen neoplasm
